Organism: Homo sapiens
Source: Harmonizome dataset CCLE Cell Line Proteomics
Set type: cell line
Association: gene-cell line associations by differential expression of genes across cell lines
Measurement: protein expression by mass spectrometry

Genes (370):
TEX264, ALG9, CLDN4, ANKRD13A, SLC37A4, TAFAZZIN, RAB5IF, FNTA, STX8, ZFYVE1, ARFGAP2, IVNS1ABP, CRYL1, TMED4, STK25, KPNA6, KLF12, PPFIBP2, UVRAG, PROSER1, ACBD6, NUTF2, SATB1, TAF1B, DMAC2L,
SHC1, MAP7, CNOT4, DCPH1, SYVN1, DNAJB14, LYSMD2, REL, FBLN1, ELP4, DDI2, RNF181, FPGS, LRG1, DHX33, VTI1A, ATP6V1D, MON1B, ICAM2, SRSF2, LRRC40, PPP1R12A, SLC9A1, TMEM63A, AKAP5,
PXN, LGALS9C, NFKBIE, TLR9, NDUFA11, CA1, TXNDC12, CEMIP2, XAB2, ATG16L1, TAF6L, OPLAH, HMMR, SERINC3, PPM1A, SLC4A7, WDR87, NME6, ATAD3B, DOCK9, ACSS2, GON7, ARSL, GPR108, EDC4,
GIGYF1, HPRT1, BAG6, HMCES, ATP1A1, MTA2, GOT1, TUFT1, HERPUD2, COG2, RPL5, PDSS1, PI4KAP2, GEMIN6, ACADSB, ADGRE5, DARS2, PAXBP1, GCDH, SKP1, SMURF2, ZNF496, MVD, SSX2IP, COMMD9,
ARL6IP4, STAT6, IL13RA1, CXorf38, MAP4, ZC3H7A, EXOC7, JMJD7, PPP2R5E, NUMA1, ARF6, RBM3, RPLP1, SLC25A20, CEP20, HERC2, CDH3, ALDH6A1, TMPPE, MTCO2P12, ERO1A, PLEC, SEM1, GLIPR1, PLSCR1,
ARNT, HRAS, FBRSL1, LRRC47, CPS1, WDR7, TSR2, UBE2E2, RSU1, TIMM9, TOM1L2, TUBGCP4, HBS1L, NKX2-1, ATP13A1, FBXO22, NIPBL, NIT1, COMMD2, CNOT10, SERPINB9, SNRNP40, HGFAC, RPE, SNX33,
MAPK3, SARS1, DHRS4L1, H2BC11, KANSL2, RP9, POM121, EIPR1, ITIH4, EIF3M, HNRNPR, MRTFB, NEMP1, CCT7, NCALD, ATG7, VCP, UBE2K, FAR1, AGO4, RPL19, YES1, CAMK1D, GSTCD, EXOC5,
CDC42EP1, ARB2A, KIAA0930, GTF3C3, ZFYVE26, POLR3GL, BBC3, SMARCA5, C18orf32, ERBB4, PALLD, DBN1, SMG1, MYO5B, SLC25A12, AKT1, ZCRB1, MAPDA, SEC24D, BMS1, PPME1, ICAM1, ATE1, SYNJ2, UGT8,
NUP93, PHIP, DNAJC24, CRYBG1, GIGYF2, FGFRL1, TMEM259, TCEA2, RWDD1, B4GALT1, PNPLA8, CERS6, UBE2H, CSNK1E, CD33, RPL12, SACK1G, PPIB, NPM1, NUF2, TM9SF3, PDIA3, ARHGEF11, UPRT, AGL,
ATG12, DDX3X, BRD4, ZC3HC1, ATG13, TRMT1L, SRRM2, PDHB, SLC16A7, PRPF39, LMO7, GSDMD, COLEC12, TRPM4, PRKAR1B, PALM2AKAP2, EEFSEC, CRTC3, LNPEP, CCDC102A, SHCBP1, PCYT1A, ANGEL1, FSD1L, AGRN,
ASCC3, CNTLN, TYMS, N4BP1, ARHGAP5, NTM, AAK1, RBM15, EIF3K, PRELID3B, DDR2, VPS26A, SIGMAR1, PLPBP, MTHFD1L, VAPA, NEDD4, PM20D2, DIAPH3, TMEM59, PGLS, DNAJB4, HGS, TOR3A, TAPT1,
AKAP6, MUC4, AKR1C1, VPS37A, DNAJC9, GINS3, CYRIB, UBE2Z, PLCG2, SON, HGF, SNX3, DKK1, CCDC126, TNPO1, RBM28, MTMR2, NELL2, MMP14, YTHDF3, TRAPPC6A, SLC25A13, HNRNPD, MLST8, MTHFR,
SUDS3, YTHDF1, SDHA, GNA11, MAPK6, RIOK3, FBRS, DNAJC7, MGAT5, TACC1, DIPK1A, SNRNP200, ECHS1, ERCC8, TUBG2, EML1, ZNF146, EML2, TRIO, RBM17, JAG2, AIFM1, ARCN1, BOLA2, MOGS,
DHRS11, MTMR12, BZW1, ATIC, CSF1, SEC16A, DHX57, HSPA9, POLG, BRI3BP, MSMO1, CCDC167, AP1S1, PRKACA, MLH1, TUSC3, NRBP1, RAB3IP, PLXNA1, CGAS, KPNA3, TMEM127, IGF2BP3, RUFY2, PIGQ,
AARSD1, RPS26, CSNK1A1, PRPF8, GYS1, PGPEP1, PRPSAP2, RPLP0, CCDC51, MYO10, EMC4, UBXN1, PLD2, PCYT2, PTMS, NHLRC2, LRRFIP2, LRRC8A, CPA4, PPM1L

Set: OVSAHO_OVARY
High-Grade Serous Ovarian Cancer cell line (Cancer Cell Line Encyclopedia)
Link: https://depmap.org/portal/cell_line/OVSAHO_OVARY
